Organism: Homo sapiens
Source: Gene Ontology annotations
Aspect: biological process
Evidence codes: IBA biological aspect of ancestor; IDA direct assay; IEA electronic annotation; IMP mutant phenotype; ISS sequence or structural similarity

Genes annotated directly (17):
- BGLAP: involved in, IEA; IBA
- BMP6: involved in, IDA PMID:16798745
- DYM (dymeclin): involved in, IMP PMID:21280149
- EPYC (epiphycan): involved in, IBA
- FGF8 (fibroblast growth factor 8): involved in, IMP PMID:18596921
- GNAS (GNAS complex locus): involved in, IDA PMID:12719376; IMP PMID:12719376; IEA
- NOTUM (notum, palmitoleoyl-protein carboxylesterase): acts upstream of or within, IMP PMID:30622831
- OGN (osteoglycin): involved in, IBA
- OPTC (opticin): involved in, IBA
- P3H1 (prolyl 3-hydroxylase 1): involved in, IMP PMID:17277775; IMP PMID:22615817
- PLS3 (plastin 3): involved in, IMP PMID:24088043
- PPIB (peptidylprolyl isomerase B): involved in, IMP PMID:20089953
- RPL13 (ribosomal protein L13): involved in, IMP PMID:31630789
- SH3PXD2B (SH3 and PX domains 2B): involved in, IMP PMID:20137777; IEA
- SLC10A7 (solute carrier family 10 member 7): involved in, IMP PMID:30082715; IEA
- STC1 (stanniocalcin 1): involved in, IDA PMID:16377640
- WNT1 (Wnt family member 1): involved in, IMP PMID:23499309

Genes annotated directly: involved in, IEA (12):
LRP5 PHEX CCN4 SRD5A2 MAP3K7 MAP2K6 MAPK11 RARG BMP2 SRD5A1 BMPR1B HSD17B1

Genes annotated directly: involved in, ISS; IEA (5):
GJA1, MYOC, SULF1, SULF2, VKORC1

Genes annotated directly: involved in, ISS (5):
AKAP13 CTDSPL2 FGFR2 PTGER4 TGM2

Further genes annotated to more specific terms (71):
- LEPR (leptin receptor)
- COL3A1 (collagen type III alpha 1 chain)
- PLXNB1 (plexin B1)
- BMPR2
- LRRC17 (leucine rich repeat containing 17)
- ATP6AP1 (ATPase H+ transporting accessory protein 1)
- FGFR3 (fibroblast growth factor receptor 3)
- FREM1 (FRAS1 related extracellular matrix 1)
- NEUROG1 (neurogenin 1)
- ADAMTS12 (ADAM metallopeptidase with thrombospondin type 1 motif 12)
- PITX2 (paired like homeodomain 2)
- FOXP1 (forkhead box P1)
- MMP13 (matrix metallopeptidase 13)
- DDR2 (discoidin domain receptor tyrosine kinase 2)
- RHOA (ras homolog family member A)
- XYLT1 (xylosyltransferase 1)
- GH1 (growth hormone 1)
- ACTN3 (actinin alpha 3)
- CER1 (cerberus 1, DAN family BMP antagonist)
- ATG9A (autophagy related 9A)
- TRPV4 (transient receptor potential cation channel subfamily V member 4)
- CYP26B1 (cytochrome P450 family 26 subfamily B member 1)
- MBTPS2 (membrane bound transcription factor peptidase, site 2)
- ADAMTS7 (ADAM metallopeptidase with thrombospondin type 1 motif 7)
- P2RX5 (purinergic receptor P2X 5)
- TP53 (tumor protein p53)
- OSR2 (odd-skipped related transciption factor 2)
- ANXA2 (annexin A2)
- SEMA4D (semaphorin 4D)
- MEGF8 (multiple EGF like domains 8)
- TIFAB (TIFA inhibitor)
- LEP (leptin)
- IGF1 (insulin like growth factor 1)
- NPR2 (natriuretic peptide receptor 2)
- OSTN (osteocrin)
- DCANP1 (dendritic cell associated nuclear protein 1)
- SBDS (SBDS ribosome maturation factor)
- COL13A1 (collagen type XIII alpha 1 chain)
- SCX (scleraxis bHLH transcription factor)
- LTF (lactotransferrin)
- PRKG1 (protein kinase cGMP-dependent 1)
- DLX5 (distal-less homeobox 5)
- ZBTB16 (zinc finger and BTB domain containing 16)
- SOX9 (SRY-box transcription factor 9)
- RYR1 (ryanodine receptor 1)
- MEF2C (myocyte enhancer factor 2C)
- FOXC1 (forkhead box C1)
- NPPC (natriuretic peptide C)
- MSX2 (msh homeobox 2)
- FBLN5 (fibulin 5)
- CCDC154 (coiled-coil domain containing 154)
- ATG9B (autophagy related 9B)
- BMP4
- TWIST1 (twist family bHLH transcription factor 1)
- HOXA11 (homeobox A11)
- IFITM5 (interferon induced transmembrane protein 5)
- TSKU (tsukushi, small leucine rich proteoglycan)
- RANBP3L (RAN binding protein 3 like)
- TFAP2A (transcription factor AP-2 alpha)
- GHR (growth hormone receptor)
- PTPRC (protein tyrosine phosphatase receptor type C)
- PHOSPHO1 (phosphoethanolamine/phosphocholine phosphatase 1)
- SFRP4 (secreted frizzled related protein 4)
- INPPL1 (inositol polyphosphate phosphatase like 1)
- SKI (SKI proto-oncogene)
- EBP (EBP cholestenol delta-isomerase)
- ATF2 (activating transcription factor 2)
- TGFB1 (transforming growth factor beta 1)
- TMEM119 (transmembrane protein 119)
- RAB23 (RAB23, member RAS oncogene family)
- EVC (EvC ciliary complex subunit 1)

GO term: bone development
The process whose specific outcome is the progression of bone over time, from its formation to the mature structure. Bone is the hard skeletal connective tissue consisting of both mineral and cellular components.
Identifier: GO:0060348
Parent terms: is a animal organ development; part of skeletal system development
Child terms with annotated genes: deltoid tuberosity development (3); bone marrow development (5); bone morphogenesis (47); bone maturation (16); bone cell development (4); bone growth (18); mesenchymal cell differentiation involved in bone development (1)
